# xenobiotic transmembrane transporter activity

Organism: Schizosaccharomyces pombe
Source: Gene Ontology annotations
Aspect: molecular function
Evidence codes: IEA electronic annotation; IMP mutant phenotype

Enables the directed movement of a xenobiotic from one side of a membrane to the other. A xenobiotic is a compound foreign to the organism exposed to it. It may be synthesized by another organism (like ampicilin) or it can be a synthetic chemical.

Genes annotated directly (5):
- caf5 (plasma membrane spermine family transmembrane transporter Caf5): enables, IMP PMID:22840777
- mfs1 (MFS family transmembrane transporter Mfs1): enables, IMP PMID:22840777
- SPOM_SPAC11D3.06 (MatE family transporter): enables, IEA
- SPOM_SPAC323.07C (MatE family transporter): enables, IEA
- SPOM_SPCC4B3.13 (MatE family transporter): enables, IEA

Further genes annotated to more specific terms (3):
abc4, bfr1, pmd1

Identifier: GO:0042910
Parent terms: is a transmembrane transporter activity
Child terms with annotated genes: ABC-type xenobiotic transporter activity (3)
